Drug targets in DrugBank (Homo sapiens), drug, status and target genes

4-AMINO-N-[(2-SULFANYLETHYL)CARBAMOYL]BENZENESULFONAMIDE (experimental): FBP2, FBP1
Fructose-6-phosphate (experimental): FBP2, PFKFB4, GPI, PFKFB1, FBP1
MB-07803 (status not stated): FBP2, FBP1
TNX-901 (status not stated): FCER1A
Benzylpenicilloyl polylysine (approved): FCER1G, FCER1A
Lumiliximab (status not stated): FCER2
Porfimer sodium (approved): FCGR1A, LDLR
Trastuzumab deruxtecan (approved): FCGR1A, TOP1
Human immunoglobulin G (approved): FCGR1BP, FCGR3A, C4A, C5, FCGR2A, FCGR3B, FCGR1A, FCGR2B, FCGR2C, C4B_2, C3
Abciximab (approved): FCGR2A, ITGB3, FCGR2B, ITGA2B, VTN
Tositumomab (approved): FCGR2B, MS4A1
Alefacept (approved, withdrawn): FCGR3A, FCGR3B, CD2
Alemtuzumab (approved): FCGR3A, FCGR2A, FCGR3B, FCGR1A, FCGR2B, FCGR2C, CD52
Amivantamab (approved): FCGR3A, MET, EGFR
Benralizumab (approved): FCGR3A, IL5RA
Bevacizumab (approved): FCGR3A, FCGR2A, FCGR1A, FCGR2B, FCGR2C, C1QC, VEGFA, C1QB, C1QA
Catumaxomab (approved, withdrawn): FCGR3A, FCGR2A, FCGR3B, CD3E, FCGR1A, EPCAM
Cetuximab (approved): FCGR3A, FCGR2A, FCGR3B, FCGR1A, C1QC, C1QB, C1QA, EGFR
Daclizumab (withdrawn): FCGR3A, FCGR2A, FCGR3B, FCGR1A, FCGR2B, FCGR2C, C1QC, IL2RA, IL2RB, C1R, C1QB, C1QA
Etanercept (approved): FCGR3A, TNF, FCGR2A, FCGR3B, FCGR1A, FCGR2B, FCGR2C, LTA, C1QA
Gemtuzumab ozogamicin (approved): FCGR3A, FCGR3B, FCGR1A, CD33
Palivizumab (approved): FCGR3A, FCGR3B, FCGR1A, FCGR2B, C1QC, C1R, C1QB, C1QA
Sarilumab (approved): FCGR3A, FCGR2A, FCGR3B, FCGR1A, FCGR2B, IL6R
Muromonab (approved): FCGR3B, CD3G, CD3E, CD247, CD3D
Natalizumab (approved): FCGR3B, FCGR1A, ITGA4, ICAM1
Efgartigimod alfa (approved): FCGRT
Eftrenonacog alfa (approved): FCGRT
Rozanolixizumab (approved): FCGRT
(1-HYDROXY-1-PHOSPHONO-2-[1,1';4',1'']TERPHENYL-3-YL-ETHYL)-PHOSPHONIC ACID (experimental): FDPS
(1-HYDROXYHEPTANE-1,1-DIYL)BIS(PHOSPHONIC ACID) (experimental): FDPS, GGPS1
BPH-608 (experimental): FDPS
Geranyl Diphosphate (experimental): FDPS, GGPS1
ISOPENTENYL PYROPHOSPHATE (experimental): FDPS, GGPS1
Ibandronate (approved): FDPS, GGPS1
Isopentyl Pyrophosphate (experimental): FDPS
Lauryl alcohol diphosphonic acid (experimental): FDPS, GGPS1
Minodronic acid (status not stated): FDPS, GGPS1
Neridronic Acid (experimental): FDPS
Pyrophosphoric acid (approved, experimental): FDPS
Risedronic acid (approved): FDPS
